ems (empty spiracles)
Drosophila melanogaster, TFLink, small- and large-scale evidence

Targets (4):
Nup37 rpr RpS27 ems
